pontocerebellar hypoplasia type 2C
Caenorhabditis elegans, Alliance of Genome Resources disease annotations

A severe pontocerebellar hypoplasia that is characterized by progressive microcephaly, extrapyramidal dyskinesia, seizure and failure to thrive, has material basis in autosomal recessive inheritance of mutation in the TSEN34 gene.

Identifier: DOID:0060269
Synonyms: PCH2C; TSEN34-RELATED CONDITION
Parent terms: is a autosomal recessive disease; is a pontocerebellar hypoplasia type 2
Evidence codes: IEA electronic annotation

Associated genes (1):
- tsen-34 (tRNA-intron lyase;tRNA_int_endo domain-containing protein): implicated via orthology, IEA based on TSEN34 (Hsa)
